immunodeficiency 50
Drosophila melanogaster, Alliance of Genome Resources disease annotations

A combined immunodeficiency characterized by profound lymphopenia, hypogammaglobulinemia, poor immune response to vaccine antigens, fluctuating neutropenia and onset in early childhood of recurrent bacterial or varicella zoster virus infections that has material basis in hemizygous mutation in MSN on chromosome Xq12.

Identifier: DOID:0112001
Synonyms: CID due to moesin deficiency; combined immunodeficiency due to Moesin deficiency; IMD50; immunodeficiency 50, X-linked recessive; MSN-related combined immunodeficiency; MSN-related condition
Parent terms: is a X-linked recessive disease; is a combined immunodeficiency
Evidence codes: IEA electronic annotation

Associated genes (1):
- Moe (Moesin): implicated via orthology, IEA based on MSN (Hsa)
